Organism: Mus musculus
Source: Rat Genome Database disease ontology annotations
Evidence codes: IAGP association of genotype and phenotype; IMP mutant phenotype; ISO sequence orthology

Genes annotated directly (40):
- Msto1 (misato 1, mitochondrial distribution and morphology regulator): ISO from ClinVar PMID:25741868
- Fktn (fukutin): ISO from ClinVar PMID:25741868
- Myot (myotilin): ISO from CTD PMID:21336781; ISO from ClinVar PMID:25741868
- Itga7 (integrin alpha 7): ISO from ClinVar PMID:27854218
- Scn4a (sodium channel, voltage-gated, type IV, alpha): ISO from ClinVar PMID:25741868
- Vps13d (vacuolar protein sorting 13D): ISO from ClinVar PMID:25741868
- Col6a2 (collagen, type VI, alpha 2): ISO from ClinVar PMID:15689448
- Asah1 (N-acylsphingosine amidohydrolase 1): ISO from ClinVar PMID:22703880
- Dnm2 (dynamin 2): ISO from ClinVar PMID:16227997
- Slc26a4 (solute carrier family 26, member 4): ISO from ClinVar PMID:10190331
- Usp9x (ubiquitin specific peptidase 9, X chromosome): ISO from ClinVar PMID:24607389
- Dysf (dysferlin): ISO from ClinVar PMID:25741868
- Syne1 (spectrin repeat containing, nuclear envelope 1): ISO from ClinVar PMID:25741868
- Lama2 (laminin, alpha 2): ISO from ClinVar PMID:25741868
- Atl1 (atlastin GTPase 1): ISO from ClinVar PMID:25741868
- Capn3 (calpain 3): ISO from ClinVar PMID:25741868
- Scn11a (sodium channel, voltage-gated, type XI, alpha): ISO from ClinVar PMID:25741868
- Des (desmin): ISO from CTD PMID:23687351; ISO from ClinVar PMID:25741868
- Col6a3 (collagen, type VI, alpha 3): ISO from ClinVar PMID:25741868
- Gmppb (GDP-mannose pyrophosphorylase B): ISO from ClinVar PMID:23768512
- Trappc11 (trafficking protein particle complex 11): ISO from ClinVar PMID:23830518
- Ryr1 (ryanodine receptor 1, skeletal muscle): ISO from ClinVar PMID:17033962
- Flnc (filamin C, gamma): ISO from ClinVar PMID:28492532
- Fkrp (fukutin related protein): ISO from ClinVar PMID:11592034; ISO PMID:14523375
- Cav3 (caveolin 3): ISO from CTD PMID:12847114
- Ano5 (anoctamin 5): ISO from ClinVar PMID:25741868
- Polg (polymerase (DNA directed), gamma): ISO from ClinVar PMID:28492532
- Neb (nebulin): ISO from ClinVar PMID:24033266
- Pde1c (phosphodiesterase 1C): ISO from ClinVar PMID:25741868
- Dnajb6 (DnaJ heat shock protein family (Hsp40) member B6): ISO from CTD PMID:22366786
- Sgcg (sarcoglycan, gamma (dystrophin-associated glycoprotein)): IAGP from MouseDO
- Cacna1s (calcium channel, voltage-dependent, L type, alpha 1S subunit): ISO from ClinVar PMID:10074484
- Trpv4 (transient receptor potential cation channel, subfamily V, member 4): ISO from ClinVar PMID:25741868
- Pyroxd1 (pyridine nucleotide-disulphide oxidoreductase domain 1): ISO from ClinVar PMID:25741868
- Sgcd (sarcoglycan, delta (dystrophin-associated glycoprotein)): severity, IMP PMID:10481911
- Myh7 (myosin, heavy polypeptide 7, cardiac muscle, beta): ISO from ClinVar PMID:20474083
- Lmna (lamin A): ISO from ClinVar; ISO from CTD PMID:10814726
- Popdc1 (popeye domain cAMP effector 1): ISO from ClinVar PMID:25741868
- Ttn (titin): ISO from ClinVar PMID:23396983
- Dnmt1 (DNA methyltransferase 1): ISO from ClinVar PMID:17576681

Further genes annotated to more specific terms (57):
Parp10, Chchd10, Pomt1, Dpm3, Sftpc, Ndufa9, Dsc2, Flna, Tnf, Popdc3, Sgcb, Anxa11, L1cam, Trip4, Pomgnt2, Hmgcr, Vcp, Syne2, Notch1, Pomk, Tspan1, Hnrnpdl, Clasp1, Jag2, Poglut1,
Egf, Dag1, Slc35d1, Slc9a6, Sgca, Astn2, Tcap, Fars2, Palld, Dsp, Tnpo3, Axin2, Inpp5k, Msh6, Srpk3, Vdr, Fbn2, Mtap, Crppa, Hnrnpa2b1, Foxred1, Lims2, Tmem43, Snupn, Pomgnt1,
Pomt2, Hnrnpa1, Tnni3, Trim32, Plec, Ldb3, Tor1aip1

Disease: limb-girdle muscular dystrophy
A muscular dystrophy that is characterized by weakening of the muscles of the hip and shoulders which comprise the limb girdle muscles.
Identifier: DOID:11724
Synonyms: Erb's muscular dystrophy; Leyden-Mbius muscular dystrophy; limb-girdle muscular dystrophies; Limb-Girdle Syndrome; myopathic limb-girdle syndrome
Parent terms: is a muscular dystrophy
Child terms with annotated genes: inclusion body myopathy with Paget disease of bone and frontotemporal dementia (6); congenital muscular dystrophy with cataracts and intellectual disability (1); diaphyseal medullary stenosis with malignant fibrous histiocytoma (1); epidermolysis bullosa simplex with muscular dystrophy (2); autosomal dominant limb-girdle muscular dystrophy (10); autosomal recessive limb-girdle muscular dystrophy (56); Dysferlinopathy (1); Congenital Muscular Dystrophy, Davignon-Chauveau Type (1)
